Organism: Homo sapiens
Source: Enrichr library lncHUB lncRNA Co-Expression
Set type: genes whose expression correlates most with the named gene across public RNA-seq samples
Resource: https://amp.pharm.mssm.edu/lnchub/

Genes (100):
ADGRA1 ADORA3 AIF1 AKAIN1 APLP1 B4GAT1 BEGAIN BEX1 BSCL2 C1QA C1QB C1QC C1QL1 CACNA2D3 CADPS CALCR CAMK2B CCDC181 CDK5R2 CELF3 CELF4 CFAP61 CHGA CHGB CHRNB4
CPT1C CSF1R CYB561 DGKK DISP2 DRD2 DUSP26 FAIM2 FAM162B FAM163B FCGR1A FCGR1BP FCGR3A FEV FPR1 GALR1 GAP43 GCH1 GLRA1 GPR22 GPR34 HNRNPUL2-BSCL2 HTATSF1 IFI27L2 IGSF21
INSM1 KCNG4 KCNH5 KCNQ2 KIFAP3 LIN7B MAB21L1 MAP6 MAPK8IP1 MARCHF11 MDGA1 MYH15 NAP1L5 NLRP1 NMUR2 NT5C1A PCBP3 PCSK1N PENK PHOX2A PHOX2B QDPR RAB3C REEP2 RFX6
RUNDC3A SCG5 SIGLEC10 SLC22A17 SLC35G2 SLC6A2 SMIM29 ST18 STMN2 SYP TAFA3 TAGLN3 TBX20 TCEAL6 TCEAL7 TERF2IP TH TIAM1 TMEM179 TMIE TMIGD3 TMOD1 TSTD2 TUB VSIG4

Gene list: LINC02513
